Organism: Drosophila melanogaster
Source: Alliance of Genome Resources disease annotations
Evidence codes: IEA electronic annotation

Associated genes (3):
- Pka-C1 (Protein kinase, cAMP-dependent, catalytic subunit 1): implicated via orthology, IEA based on PRKACA (Hsa)
- Pka-C2 (Protein kinase, cAMP-dependent, catalytic subunit 2): implicated via orthology, IEA based on PRKACA (Hsa)
- CG12069 (uncharacterized protein): implicated via orthology, IEA based on PRKACA (Hsa)

Disease: primary pigmented nodular adrenocortical disease 4
A primary pigmented nodular adrenocortical disease that has material basis in duplication on chromosome 19p13 that includes the PRKACA gene.
Identifier: DOID:0070549
Synonyms: adrenal Cushing syndrome, due to PPNAD4; chromosome 19p13 duplication syndrome; PPNAD4
Parent terms: is a autosomal dominant disease; is a primary pigmented nodular adrenocortical disease
